Organism: Homo sapiens
Source: Harmonizome dataset DISEASES Text-mining Gene-Disease Association Evidence Scores
Set type: disease
Association: gene-disease associations from automated text-mining of biomedical literature
Measurement: association by text-mining

Genes (30):
TECR TRIT1 SQLE GSTM4 SPATA21 HLA-DMA CAPNS1 B4GALNT2 LTF DEFB4A CD70 CD4 CILK1 OTC MTTP MDH2 MDH1 OR4F29 HPGDS CARTPT REL CAMP CD276 MMD NOD2
CBS GSTT1 GSTT4 PPIG TSPO

Gene set: tinea pedis
A dermatophytosis that results_in fungal infection located_in skin of foot, especially between the toes, has_material_basis_in Trichophyton or has_material_basis_in Epidermophyton and has_symptom fissures, has_symptom scaling, has_symptom maceration, and eroded areas between the toes and on the plantar surface of the foot. (Human Disease Ontology, DOID_12403)
